# cataract 47

Organism: Rattus norvegicus
Source: Alliance of Genome Resources disease annotations
Evidence codes: IEA electronic annotation

A cataract that has material basis in heterozygous mutation in the SLC16A12 gene on chromosome 10q23, characterized by progressive juvenile cataract with microcornea.

Associated genes (1):
- Slc16a12 (solute carrier family 16, member 12): implicated via orthology, IEA based on SLC16A12 (Hsa)

Identifier: DOID:0070353
Synonyms: CJMG; CTRCT47; JUVENILE CATARACT-MICROCORNEA-RENAL GLUCOSURIA SYNDROME; juvenile cataract with microcornea; juvenile cataract with microcornea and glucosuria; SLC16A12-RELATED CONDITION
Parent terms: is a autosomal dominant disease; is a cataract; is a renal glycosuria
